ZNF283 (zinc finger protein 283)
Homo sapiens, ChEA3 tissue library, pancreas

Content: genes co-expressed with the factor in samples of this tissue

Co-expressed genes (300):
ZNF713 ZBTB8A NMNAT1 ABHD1 RP11-229P13.2 ZNF383 ZNF169 LRRC57 ZBTB3 TMEM266 DFFB AC110926.4 ZNF527 ZNF829 ZNF544 GABPB2 ZNF7 ZNF814 TMEM116 ZNF665 ZNF101 C2orf92 MRPS17P1 ZNF556 YWHAQP5
DAND5 ZC3H8 IZUMO2 SCAND2P FCAR ZNF557 NANOG AC073065.3 CEACAM22P ZNF70 ZNF234 ZNF891 SLC60A2 RP11-468E2.4 CTD-2521M24.4 RP11-124D2.7 AL353898.1 TSPAN10 SCAI TMEM52B ZNF347 TRIM52 CFAP97D1 EFCAB11 MORN3
AC111200.2 DHODH FAM227A TCF23 NRDE2 MYCBPAP ZNF419 PCBD2 SMYD4 TAS2R4 ZNF674 LRIG2 XPNPEP3 GPR82 AC156455.2 ASB18 SPATA33 FBXO22 CLNK C5AR2 PAAF1 PRR23C IL40 TAF8 RP11-58E21.1
ZNF440 USHBP1 GUSBP2 RP11-252A24.2 INPP5B CYP20A1 MLANA ZNF250 TYW5 CRX RP11-44D5.1 RP11-648O15.1 DNAAF1 LRMDA AP006285.1 AP006285.2 FBXW10 RPS6P20 RP11-570L14.1 SLC26A8 STAG3L2 CATSPER2 SPRYD4 AP4S1 GEMIN6
CTC-539A10.7 IFT38 ZNF793 LRTOMT ADIPOQ RILPL1 ZNF345 OR7D2 C3orf62 YIPF4 MPV17L ZNF785 LA16C-431H6.6 NUBPL ZNF789 METTL2B TRMT10B C8orf44 OSGEP TRUB2 N4BP2L2 ZNF716 ZNF605 IDO2 TVP23C
RAD51D RP11-111M22.2 RP11-454F8.2 AC074019.2 IGHVII-30-43 P2RX5-TAX1BP3 TIPE3 ZNF490 ARSG NEK5 SIRT5 TSEN2 SLC52A1 DUSP28 TSLIG3C ZFP14 IGHVII-20-3 RNF115 IHO1 RNF222 RPP14 HINFP PTCD1 ZNF765 RPLP0P2
ZNF529 SFXN2 SPN TRIM73 RP11-644F5.10 DOCK8-AS1 SLC2A11 ZNF225 CENATAC USP8 SRGAP1 ETFBKMT ZNF587 RPSAP36 ZNF233 CCDC150 GK5 LRRD1 XKR9 RP3-449O17.1 MAPKAPK5 SEPTIN7P2 GPALPP1 P2RX7 NPFFR1
IL12RB1 ZNF850 MTFMT ATP6AP1L ZNF8 MGC2752 RP11-270M14.1 RP5-1198O20.5 ZNF567 CTC-281F24.3 BNIP3P28 ZNF26 MTCO1P25 SLC35A3 CA6 ZNF791 PSMG4 ZNF16 ATP1A4 ZNF321P AF111168.1 COX19 ODF2L LINC02210 GTF2IRD2
C12orf43 RP4-701O16.5 CFAP74 UBE2Q2P1 ELMOD3 RBM22P2 NOL9 DMAC2L ZNF273 CYP3A43 WNT9B COLEC12 CTB-159G17.3 PCDHGA8 WDR73 TEN1-CDK3 OPA3 ZNF224 SLC19A4P CTC-479C5.12 SLC35E3 ZNF37BP STAG3L3 TMEM78 ODAPH
CCL16 STKLD1 DDX50P1 POU5F2 CYP1A2 WFDC8 RPS15AP10 PKD2L2 SLC25A16 ZNF875 CROCCP3 PCDH11Y SCIMP TRAPPC2 PSPN HYPK SDCCAG8 METTL8 KCNJ14 RP11-286N22.8 RPL5P4 CEP76 ADAM1B CCDC90B BCAS4
RP11-176H8.1 RP11-2I17.1 ZBTB8B LYRM4 THEM4 RNF125 NPHP3 PINLYP PCDHGA6 DET1 INGX PDE6A SLC71A3P ZNF506 ZC3H12D ZNF500 RP11-310N16.1 ADAMTSL3 PLA2G2C DRAXIN ADGRD2 RP11-849H4.2 AGO3 RPAIN TNFRSF9
MDS2 TRNAU1AP ZNF90P3 ANKS3 HERC2P5 LINC03042 IZUMO1 RP11-583F2.1 BORCS8 MRNIP EXOSC6 AC010287.1 AMD1P4 TBC1D8B AL354828.2 ELOCP33 LASP1NB SLFN12L ENOSF1 NLRP12 ZNF766 ZDHHC24 OPHN1 C17orf75 HYKK
